GO term: positive regulation of programmed necrotic cell death
Species: Mus musculus
Database: Gene Ontology annotations
Description: Any process that increases the frequency, rate or extent of programmed necrotic cell death.
Identifier: GO:0062100
Parent terms: is a positive regulation of programmed cell death; is a regulation of programmed necrotic cell death
Regulates: positively regulates programmed necrotic cell death
Child terms with annotated genes: positive regulation of necroptotic process (6)
Aspect: biological process
Evidence codes: IEA electronic annotation; IMP mutant phenotype; ISO sequence orthology

Genes annotated directly (3):
- Trp53 (transformation related protein 53): involved in, IMP (occurs in cardiac muscle cell; part of cellular response to hydrogen peroxide) PMID:27258785
- Tspo (translocator protein): involved in, ISO; IEA
- Ripk1 (receptor (TNFRSF)-interacting serine-threonine kinase 1): involved in, IEA; ISO

Further genes annotated to more specific terms (5):
Casp6 Aifm1 Zbp1 Ripk3 Parp1
